mineralocorticoid biosynthetic process (GO:0006705)
Homo sapiens, miEAA, GO Annotations indirect mature

microRNAs (9):
hsa-miR-24-3p, hsa-miR-26b-5p, hsa-miR-335-5p, hsa-miR-4666b, hsa-miR-4780, hsa-miR-5011-3p, hsa-miR-623, hsa-miR-6780b-3p, hsa-miR-6841-3p
